# regulation of presynapse assembly

Organism: Homo sapiens
Source: Harmonizome dataset SynGO Synaptic Gene Annotations
Set type: biological term
Association: gene-biological terms associations from curated gene annotations
Measurement: association by literature curation

Genes (31):
- ARF6 (ARF GTPase 6)
- IL1RAPL2 (interleukin 1 receptor accessory protein like 2)
- CLSTN3 (calsyntenin 3)
- NRG1 (neuregulin 1)
- WNT7A (Wnt family member 7A)
- LRRC4B (leucine rich repeat containing 4B)
- LRRTM1 (leucine rich repeat transmembrane neuronal 1)
- LRFN3 (leucine rich repeat and fibronectin type III domain containing 3)
- FZD1 (frizzled class receptor 1)
- IL1RAPL1 (interleukin 1 receptor accessory protein like 1)
- MDGA2 (MAM domain containing glycosylphosphatidylinositol anchor 2)
- LRFN5 (leucine rich repeat and fibronectin type III domain containing 5)
- NTNG2 (netrin G2)
- GRID2 (glutamate ionotropic receptor delta type subunit 2)
- CBLN1 (cerebellin 1 precursor)
- NTRK3 (neurotrophic receptor tyrosine kinase 3)
- NLGN2 (neuroligin 2)
- WNT3A (Wnt family member 3A)
- GPC4 (glypican 4)
- NRXN1 (neurexin 1)
- LRRTM3 (leucine rich repeat transmembrane neuronal 3)
- FARP1 (FERM, ARH/RhoGEF and pleckstrin domain protein 1)
- LRFN4 (leucine rich repeat and fibronectin type III domain containing 4)
- SLITRK2 (SLIT and NTRK like family member 2)
- SLITRK1 (SLIT and NTRK like family member 1)
- MDGA1 (MAM domain containing glycosylphosphatidylinositol anchor 1)
- IL1RAP (interleukin 1 receptor accessory protein)
- ATG9A (autophagy related 9A)
- IGSF11 (immunoglobulin superfamily member 11)
- SLITRK3 (SLIT and NTRK like family member 3)
- APP (amyloid beta precursor protein)
